# mmu-miR-206

Organism: Mus musculus
Source: miRecords validated targets

Validated targets (12):
- Timp3 (tissue inhibitor of metalloproteinase 3): PMID 21731608
- Tppp (tubulin polymerization promoting protein): PMID 19606501
- Nrp1 (neuropilin 1): PMID 20808432
- Utrn (utrophin): PMID 17030984
- Mup1 (major urinary protein 1): PMID 20808432
- Pola1 (polymerase (DNA directed), alpha 1): PMID 16923828
- Fstl1 (follistatin-like 1): PMID 17030984
- Notch3 (notch 3): PMID 19723635
- Hacd3 (3-hydroxyacyl-CoA dehydratase 3): PMID 16923828
- Gja1 (gap junction protein, alpha 1): PMID 17062625, 16923828
- Gpd2 (glycerol phosphate dehydrogenase 2, mitochondrial): PMID 20808432
- Mmd (monocyte to macrophage differentiation-associated): PMID 16923828
